Phenotype: autophagosome-lysosome fusion
Species: Danio rerio
Database: ZFIN single-gene phenotypes, by affected structure or process
Description: The process in which autophagosomes, double-membraned vesicles containing cytoplasmic material, fuse with a vacuole (yeast) or lysosome (e.g. mammals and insects). In the case of yeast, inner membrane-bounded structures (autophagic bodies) appear in the vacuole. Fusion provides an acidic environment and digestive function to the interior of the autophagosome.
Identifier: GO:0061909
Synonyms: autophagosome-vacuole fusion
Parent terms: is a vesicle fusion; part of macroautophagy
Aspect: biological process

Genes whose perturbation gives this phenotype (1):
- epg5 (ectopic P-granules 5 autophagy tethering factor): (disrupted) epg5<ia31/ia31>; mw7Tg ZDB-PUB-190227-20
